# phagosome-lysosome fusion

Organism: Canis lupus familiaris
Source: Gene Ontology annotations
Aspect: biological process
Evidence codes: IBA biological aspect of ancestor; IEA electronic annotation; ISS sequence or structural similarity

The creation of a phagolysosome from a phagosome and a lysosome.

Genes annotated directly (4):
- RAB32 (RAB32, member RAS oncogene family): involved in, IBA; IEA
- PIKFYVE (phosphoinositide kinase, FYVE-type zinc finger containing): involved in, IBA; IEA
- CLN3 (CLN3 lysosomal/endosomal transmembrane protein, battenin): involved in, IEA; ISS
- RAB7A (RAB7A, member RAS oncogene family): involved in, ISS; IBA; IEA

Genes annotated directly: involved in, IEA (6):
- RAB20 (RAB20, member RAS oncogene family)
- ARL8B (ADP ribosylation factor like GTPase 8B)
- RAB29 (RAB29, member RAS oncogene family)
- RAB7B (RAB7B, member RAS oncogene family)
- RAB39A (RAB39A, member RAS oncogene family)
- RAB38 (RAB38, member RAS oncogene family)

Identifier: GO:0090385
Parent terms: is a vesicle fusion; part of phagolysosome assembly
